# 4-aminobenzoate biosynthetic process

Organism: Candida albicans SC5314
Source: Gene Ontology annotations
Aspect: biological process
Evidence codes: IBA biological aspect of ancestor

The chemical reactions and pathways resulting in the formation of 4-aminobenzoate, an intermediate in the synthesis of folic acid, a compound which some organisms, e.g. prokaryotes, eukaryotic microbes, and plants, can synthesize de novo. Others, notably mammals, cannot. In yeast, it is present as a factor in the B complex of vitamins.

Genes annotated directly (1):
- ABZ1 (4-amino-4-deoxychorismate synthase): involved in, IBA

Identifier: GO:0008153
Synonyms: 4-aminobenzoic acid biosynthesis; 4-aminobenzoic acid biosynthetic process; p-aminobenzoic acid biosynthesis; p-aminobenzoic acid biosynthetic process; PABA biosynthesis; PABA biosynthetic process
Parent terms: is a amino acid biosynthetic process; is a aromatic amino acid biosynthetic process; is a benzene-containing compound metabolic process; is a monocarboxylic acid biosynthetic process
